Disease: ovary epithelial cancer
Species: Xenopus tropicalis
Database: Alliance of Genome Resources disease annotations
Description: An ovarian cancer that is derives from ovarian surface epithelium.
Identifier: DOID:2152
Synonyms: epithelial tumor of ovary; malignant epithelial tumor of ovary; ovarian epithelial cancer; ovarian surface epithelial-stromal tumor
Parent terms: is a ovarian cancer; is a carcinoma; is a Glandular and Epithelial Neoplasms
Child terms with annotated genes: malignant ovarian surface epithelial-stromal neoplasm (55); ovarian endometrial cancer (1); Krukenberg carcinoma (1)
Evidence codes: IEA electronic annotation

Associated genes (27):
- akap6 (A-kinase anchoring protein 6): implicated via orthology, IEA based on AKAP6 (Hsa)
- aspm (abnormal spindle microtubule assembly): marker via orthology, IEA based on ASPM (Hsa)
- aurka (aurora kinase A): marker via orthology, IEA based on AURKA (Hsa)
- brd7 (bromodomain containing 7): marker via orthology, IEA based on BRD7 (Hsa)
- cap1 (cyclase associated actin cytoskeleton regulatory protein 1): implicated via orthology, IEA based on SRV2 (Sce)
- ccnb1 (cyclin B1): marker via orthology, IEA based on CCNB1 (Hsa)
- ccnb1.2 (cyclin B1 gene 2): marker via orthology, IEA based on CCNB1 (Hsa)
- ccng1 (cyclin G1): marker via orthology, IEA based on CCNG1 (Hsa)
- ccr2 (chemokine (C-C motif) receptor 2): implicated via orthology, IEA based on CCR3 (Hsa)
- daxx (death-associated protein 6): implicated via orthology, IEA based on DAXX (Hsa)
- ercc1 (excision repair cross-complementation group 1): implicated via orthology, IEA based on ERCC1 (Hsa)
- ercc2 (excision repair cross-complementation group 2): implicated via orthology, IEA based on ERCC2 (Hsa)
- fubp1 (far upstream element binding protein 1): marker via orthology, IEA based on FUBP1 (Hsa)
- gstm1 (glutathione S-transferase mu 1): implicated via orthology, IEA based on GSTM1 (Hsa)
- gstt1 (glutathione S-transferase theta 1): implicated via orthology, IEA based on GSTT1 (Hsa)
- kif1b (kinesin family member 1B): implicated via orthology, IEA based on KIF1B (Hsa)
- LOC100494927 (serine protease inhibitor Kazal-type 1): marker via orthology, IEA based on SPINK1 (Hsa)
- nme2 (NME/NM23 nucleoside diphosphate kinase 2): implicated via orthology, IEA based on NME1 (Hsa)
- ntm (neurotrimin): marker via orthology, IEA based on NTM (Hsa)
- plk1 (polo like kinase 1): marker via orthology, IEA based on PLK1 (Hsa)
- plk3 (polo-like kinase 3): marker via orthology, IEA based on PLK3 (Hsa)
- ptges (prostaglandin E synthase): marker via orthology, IEA based on PTGES (Hsa)
- rad51 (RAD51 recombinase): implicated via orthology, IEA based on RAD51 (Hsa)
- runx3 (RUNX family transcription factor 3): marker via orthology, IEA based on RUNX3 (Hsa)
- sparc (secreted protein, acidic, cysteine-rich (osteonectin)): marker via orthology, IEA based on SPARC (Hsa)
- srsf3 (serine/arginine-rich splicing factor 3): marker via orthology, IEA based on SRSF3 (Hsa)
- tab2 (TGF-beta activated kinase 1 (MAP3K7) binding protein 2): implicated via orthology, IEA based on TAB2 (Hsa)

Further genes annotated to more specific terms (53):
- akt2 (v-akt murine thymoma viral oncogene homolog 2)
- amh (anti-Mullerian hormone)
- arhgef10l (Rho guanine nucleotide exchange factor 10 like)
- arid1a (AT-rich interaction domain 1A)
- bmp7 (bone morphogenetic protein 7, gene 1)
- bsg (basigin (Ok blood group))
- cabin1 (calcineurin binding protein 1)
- camk2n1 (calcium/calmodulin dependent protein kinase II inhibitor 1)
- camk2n2 (calcium/calmodulin-dependent protein kinase II inhibitor 2)
- casp6 (caspase 6)
- cav1 (caveolin 1)
- ccnd1 (cyclin D1)
- ccne1 (cyclin E1)
- cd44 (CD44 molecule (IN blood group))
- cyp24a1 (cytochrome P450 family 24 subfamily A member 1)
- dusp1 (dual specificity phosphatase 1)
- edn1 (endothelin 1)
- ehf (ETS homologous factor)
- hdac3 (histone deacetylase 3)
- hras (HRas proto-oncogene, GTPase)
- kiss1 (kisspeptin)
- kras (KRAS proto-oncogene, GTPase)
- krasl (KRAS proto-oncogene, GTPase like)
- l1cam (L1 cell adhesion molecule)
- letmd1 (LETM1 domain containing 1)
- LOC100485189 (trypsin)
- LOC100485347 (trypsin)
- LOC100487533 (trypsin)
- map2k1 (mitogen-activated protein kinase kinase 1)
- map2k4 (mitogen-activated protein kinase kinase 4)
- map2k6 (mitogen-activated protein kinase kinase 6)
- mmp13l (matrix metallopeptidase 13 (collagenase 3) like)
- mtus1 (microtubule associated scaffold protein 1)
- ncam1 (neural cell adhesion molecule 1)
- nras (neuroblastoma RAS viral (v-ras) oncogene homolog)
- pak1 (p21 protein (Cdc42/Rac)-activated kinase 1)
- prkca (protein kinase C, alpha)
- prkci (protein kinase C iota)
- prkcz (protein kinase C zeta)
- pten (phosphatase and tensin homolog)
- ptk2 (protein tyrosine kinase 2)
- rhoa.2 (ras homolog gene family, member A, gene 2)
- rhoc (ras homolog family member C)
- six1 (SIX homeobox 1)
- smad2 (SMAD family member 2)
- socs1 (suppressor of cytokine signaling 1)
- socs2 (suppressor of cytokine signaling 2)
- stk11 (serine/threonine kinase 11)
- tff3 (trefoil factor 3, gene 1)
- timp4 (TIMP metallopeptidase inhibitor 4)
- tp53 (tumor protein p53)
- vegfd (vascular endothelial growth factor D)
- wt1 (WT1 transcription factor)
